ZNF280C (Homo sapiens): relations recorded in curated interaction databases

ZNF280C interacts with ACE2 (BioGRID) [PMID 36057605]; APEX1 (BioGRID) [PMID 28986522, 34079125]; BIRC3 (BioGRID) [PMID 30948266]; CALML3 (BioGRID) [PMID 33961781]; CBX1 (IntAct/BioGRID) [PMID 26496610, 27705803, 32296183, 35271311]; CBX3 (IntAct/BioGRID) [PMID 27705803, 32296183, 33961781, 34079125]; CBX5 (IntAct/BioGRID) [PMID 32296183]; CDC14B (IntAct/BioGRID) [PMID 27880917]; CEP19 (IntAct/BioGRID) [PMID 26638075]; CIAO1 (BioGRID) [PMID 37689310]; DAXX (BioGRID) [PMID 33961781]; DCAF4 (BioGRID) [PMID 37689310]; EED (BioGRID) [PMID 37689310]; ERBB2 (IntAct/BioGRID) [PMID 26496610]; GOLGA2 (IntAct/BioGRID) [PMID 32296183]; H2AZ1 (BioGRID) [PMID 35271311]; H2BC10 (BioGRID) [PMID 34079125]; H2BC21 (BioGRID) [PMID 35271311]; H2BC4 (BioGRID) [PMID 34079125]; H2BC6 (BioGRID) [PMID 34079125]; H2BC7 (BioGRID) [PMID 34079125]; H2BC8 (BioGRID) [PMID 34079125]; H3-3A (BioGRID) [PMID 36089195]; H3-3B (BioGRID) [PMID 36089195]; H3C1 (BioGRID) [PMID 34079125, 36089195].
ZNF280C interacts with H3C10 (BioGRID) [PMID 34079125, 36089195]; H3C11 (BioGRID) [PMID 34079125, 36089195]; H3C12 (BioGRID) [PMID 34079125, 36089195]; H3C2 (BioGRID) [PMID 34079125, 36089195]; H3C3 (BioGRID) [PMID 34079125, 36089195]; H3C4 (BioGRID) [PMID 34079125, 36089195]; H3C6 (BioGRID) [PMID 34079125, 36089195]; H3C7 (BioGRID) [PMID 34079125, 36089195]; H3C8 (BioGRID) [PMID 34079125, 36089195]; HMGA1 (BioGRID) [PMID 35271311]; HMGN2 (BioGRID) [PMID 35271311]; HMGN5 (BioGRID) [PMID 35271311]; HOMEZ (BioGRID) [PMID 32296183]; KDM1A (BioGRID) [PMID 34079125]; KRTAP10-6 (IntAct/BioGRID) [PMID 32296183]; LMNA (BioGRID) [PMID 22412018, 34079125]; MYC (BioGRID) [PMID 36424410]; NAA40 (BioGRID) [PMID 33916271]; NLE1 (BioGRID) [PMID 37689310]; NSD2 (BioGRID) [PMID 31248990]; NUCKS1 (BioGRID) [PMID 35271311]; NUMA1 (BioGRID) [PMID 35271311]; NUP43 (BioGRID) [PMID 37689310]; PCM1 (IntAct/BioGRID) [PMID 26638075]; PHGDH (BioGRID) [PMID 35271311].
ZNF280C interacts with PYHIN1 (BioGRID) [PMID 28077445]; RAB8B (BioGRID) [PMID 35271311]; RBBP5 (BioGRID) [PMID 37689310]; RET (BioGRID) [PMID 26638075]; RNF4 (BioGRID) [PMID 29180619]; SERBP1 (BioGRID) [PMID 28695742]; SNRNP40 (BioGRID) [PMID 37689310]; TERF2IP (BioGRID) [PMID 34079125]; TIPARP (BioGRID) [PMID 35439318]; TNFRSF1B (BioGRID) [PMID 33961781]; TP53 (BioGRID) [PMID 32807901]; TRIM67 (BioGRID) [PMID 36215168]; TSPYL2 (IntAct/BioGRID) [PMID 32296183]; USP37 (BioGRID) [PMID 26299517]; XRCC6 (BioGRID) [PMID 30585729]; ZBTB2 (BioGRID) [PMID 33301849]; ZMYM2 (BioGRID) [PMID 32891193]; ZNF330 (BioGRID) [PMID 34079125].